Gene set: VASOPRESSIN
Organism: Homo sapiens
Source: Enrichr library DGIdb Drug Targets 2024
Set type: protein targets of a drug or compound
Resource: https://dgidb.org/

Genes (15):
- ACE (angiotensin I converting enzyme)
- AVPR1A (arginine vasopressin receptor 1A)
- AVPR1B (arginine vasopressin receptor 1B)
- AVPR2 (arginine vasopressin receptor 2)
- BDNF (brain derived neurotrophic factor)
- CAMK2B (calcium/calmodulin dependent protein kinase II beta)
- DUSP1 (dual specificity phosphatase 1)
- E2F1 (E2F transcription factor 1)
- HSPB1 (heat shock protein family B (small) member 1)
- MAPK14 (mitogen-activated protein kinase 14)
- NPPC (natriuretic peptide C)
- PRKD1 (protein kinase D1)
- SERPINE1 (serpin family E member 1)
- TACR1 (tachykinin receptor 1)
- THBS4 (thrombospondin 4)
